Organism: Homo sapiens
Source: DisGeNET, all sources
Class: Anatomical Abnormality

Score 0.1 to 0.3 (11):
- GATA4 (GATA binding protein 4)
- GATA6 (GATA binding protein 6)
- ROR2 (ROR family WNT receptor 2)
- RIT1 (Ras like without CAAX 1)
- RPS6KA3 (ribosomal protein S6 kinase A3)
- NR2F2 (nuclear receptor subfamily 2 group F member 2)
- WASHC5 (WASH complex subunit 5)
- CCDC22 (CCC complex scaffolding subunit CCDC22)
- AGGF1 (angiogenic factor with G-patch and FHA domains 1)
- NXN (nucleoredoxin)
- CRELD1 (CRELD disulfide isomerase 1)

Disease: Abnormal tricuspid valve morphology
UMLS: C4025753
